Disease: osteogenesis imperfecta type 21
Species: Homo sapiens
Database: Rat Genome Database disease ontology annotations
Description: An osteogenesis imperfecta characterized by multiple fractures that often occur after minor trauma, disproportionate short stature, and scoliosis that has material basis in homozygous or compound heterozygous mutation in KDELR2 on chromosome 7p22.1.
Identifier: DOID:0112201
Synonyms: OI21; osteogenesis imperfecta type XXI
Parent terms: is a autosomal recessive disease; is a osteogenesis imperfecta
Evidence codes: IAGP association of genotype and phenotype

Genes annotated directly (1):
- KDELR2 (KDEL endoplasmic reticulum protein retention receptor 2): IAGP from ClinVar; IAGP from OMIM; IAGP from ClinVar PMID:25741868
